GO term: skeletal muscle contraction
Species: Bos taurus
Database: Gene Ontology annotations
Description: A process in which force is generated within skeletal muscle tissue, resulting in a change in muscle geometry. Force generation involves a chemo-mechanical energy conversion step that is carried out by the actin/myosin complex activity, which generates force through ATP hydrolysis. In the skeletal muscle, the muscle contraction takes advantage of an ordered sarcomeric structure and in most cases it is under voluntary control.
Identifier: GO:0003009
Parent terms: is a striated muscle contraction; part of musculoskeletal movement
Child terms with annotated genes: voluntary skeletal muscle contraction (2); involuntary skeletal muscle contraction (1)
Aspect: biological process
Evidence codes: IBA biological aspect of ancestor; IEA electronic annotation; ISS sequence or structural similarity

Genes annotated directly (4):
- MYH14 (myosin heavy chain 14): involved in, IEA
- JSRP1 (junctional sarcoplasmic reticulum protein 1): involved in, IBA; ISS
- MYH7 (myosin heavy chain 7): involved in, IEA
- STAC3 (SH3 and cysteine rich domain 3): involved in, IBA; IEA

Genes annotated directly: involved in, IBA (12):
- CHRNA1 (cholinergic receptor nicotinic alpha 1 subunit)
- CHRNB1 (cholinergic receptor nicotinic beta 1 subunit)
- CHRND (cholinergic receptor nicotinic delta subunit)
- CHRNE (cholinergic receptor nicotinic epsilon subunit)
- CHRNG (cholinergic receptor nicotinic gamma subunit)
- MB (myoglobin)
- STAC (SH3 and cysteine rich domain)
- TCAP (titin-cap)
- TNNC1 (troponin C1, slow skeletal and cardiac type)
- TNNI1 (troponin I1, slow skeletal type)
- TNNI3 (troponin I3, cardiac type)
- TNNT3 (troponin T3, fast skeletal type)

Further genes annotated to more specific terms (3):
TNNT1, SYNM, GAA
